microRNA set: positive regulation of ubiquitin protein ligase activity (GO:1904668)
Species: Mus musculus
Database: miEAA, GO Annotations indirect mature

microRNAs (50):
- mmu-miR-144-3p
- mmu-miR-148a-3p
- mmu-miR-150-5p
- mmu-miR-152-3p
- mmu-miR-15a-5p
- mmu-miR-17-5p
- mmu-miR-188-3p
- mmu-miR-1894-5p
- mmu-miR-18a-5p
- mmu-miR-1912-3p
- mmu-miR-19a-3p
- mmu-miR-19b-3p
- mmu-miR-205-5p
- mmu-miR-20a-5p
- mmu-miR-214-3p
- mmu-miR-216a-5p
- mmu-miR-217-5p
- mmu-miR-21a-5p
- mmu-miR-23a-5p
- mmu-miR-26a-5p
- mmu-miR-26b-5p
- mmu-miR-301a-3p
- mmu-miR-3057-3p
- mmu-miR-30e-5p
- mmu-miR-335-3p
- mmu-miR-343
- mmu-miR-344d-3p
- mmu-miR-344e-3p
- mmu-miR-3473a
- mmu-miR-3473c
- mmu-miR-365-3p
- mmu-miR-369-3p
- mmu-miR-374b-5p
- mmu-miR-410-3p
- mmu-miR-466f-5p
- mmu-miR-466g
- mmu-miR-466h-5p
- mmu-miR-466j
- mmu-miR-466m-5p
- mmu-miR-466n-5p
- mmu-miR-466q
- mmu-miR-486a-5p
- mmu-miR-494-3p
- mmu-miR-499-5p
- mmu-miR-5127
- mmu-miR-532-3p
- mmu-miR-568
- mmu-miR-669m-5p
- mmu-miR-687
- mmu-miR-696
